protein carrier activity
Drosophila melanogaster, Gene Ontology annotations

Directly binding to a protein and delivering it either to an acceptor molecule or to a specific location.

Identifier: GO:0140597
Synonyms: protein carrier chaperone
Parent terms: is a molecular carrier activity
Child terms with annotated genes: membrane insertase activity (18); unfolded protein holdase activity (19); protein translocation chaperone activity (1); membrane protein dislocase activity (5); histone chaperone activity (8)
Aspect: molecular function
Evidence codes: IBA biological aspect of ancestor; IMP mutant phenotype

Genes annotated directly (3):
- CG5742 (uncharacterized protein): enables, IBA
- CG9853 (uncharacterized protein): enables, IBA
- GABPI (beta4GalNAcTB pilot): enables, IMP (has input beta4GalNAcTB) PMID:19139268

Further genes annotated to more specific terms (51):
EMC2A, Hira, cal1, CG31229, Tim9a, Nasp, EMC6, Mtch, EMC10, CG1847, CG14207, dom, dre4, Hsp22, Tim13, EMC8-9, CG13133, Caf1-180, EMC2B, CG10920, Pex6, l(2)efl, EMC5, Tim23, CG4461,
EMC1, nmd, pal, CG4942, Tim8, CG4701, Hsp67Ba, Hsp26, Hsp23, EMC4, EMC3, CG34132, EMC7, Tim9b, YL-1, OXA1L, Tim17b, CG7639, CG6230, Pex1, CG7409, Hsp27, CG42302, Hsp67Bc, Hsc70-5,
Tim10
